# mucociliary clearance

Organism: Rattus norvegicus
Source: Gene Ontology annotations
Aspect: biological process
Evidence codes: IEA electronic annotation; ISO sequence orthology

The respiratory system process driven by motile cilia on epithelial cells of the respiratory tract by which mucus and associated inhaled particles and pathogens trapped within it are moved out of the airways.

Genes annotated directly (2):
- Odad4 (outer dynein arm docking complex subunit 4): involved in, IEA; ISO
- Nek10 (NIMA-related kinase 10): involved in, ISO

Genes annotated directly: acts upstream of or within, ISO (11):
Spag16, Ttll1, Spef2, Vangl1, Cfap54, Cfap221, Cfap43, Stard7, Spag6l, Dnah9, Ccdc88c

Identifier: GO:0120197
Synonyms: mucociliary transport
Parent terms: is a respiratory system process; is a epithelial cilium movement involved in extracellular fluid movement
